Organism: Mus musculus
Source: UniBind robust binding sites (part 1 of 9)
Method: ChIP-seq peaks with a well-placed motif match, within 1000 bases of a transcription start site; from most of the collection's experiments

Genes with a site, most supported first (22676):
Dedd, Atxn2, Agpat3, Rarb, Gm48162, Letmd1, ENSMUSG00000097827, Dph3, Oxnad1, Alkbh7, Plekhb1, Ado, Dbi, 3110009E18Rik, Steap3, Smarcd2, Sdha, Ccdc127, Nr1d2, Gmfb, Pus7l, Irak4, Gm37975, St6galnac6, Acp6,
Hadh, Zfp383, Zfp768, Ttk, Fasn, Pcnx4, Aco2, Phf5a, Dnaja3, Ube2i, Gpcpd1, Etfdh, 4930579G24Rik, Rbm15, Lexis1, Rbks, Babam2, Gm43912, Slc25a20, Cox5b, Maip1, Tyw5, Eprs1, ENSMUSG00000097261, Rmnd1,
Dcph1, Hacl2, Atox1, Iba57, Rock2, Nfkbia, Ptgr2, Chchd1, ENSMUSG00000097577, Zfp706, Acaa2, ENSMUSG00000088689, Gm23119, Ndufs8, Hectd2, Ptpmt1, ENSMUSG00000091037, Ap5s1, Crtc2, Dennd4b, Hivep3, Letm1, Sbno1, ENSMUSG00000099144, Rcc1l,
B230377A18Rik, Por, Pex11g, Smad6, Rhobtb1, Gstt2, Dot1l, Mbd6, Dhrs7l, Tecpr2, Cinp, Oxa1l, Gm26766, Zfp385a, Ccdc191, Qtrt2, Rnf125, Cep120, Haus1, Atp5f1a, Neat1, Esrra, Ptpa, Wdsub1, Zfp133-ps,
Acadm, Ndufb6, ENSMUSG00000101493, 2210417A02Rik, Lsm8, ENSMUSG00000106874, Pyroxd1, Mpv17l2, Il15, ENSMUSG00000110661, Dlat, Etfa, Ibtk, Higd1a, ENSMUSG00000111079, Coq10b, ENSMUSG00000103030, Cnot9, Usp37, Glul, Mpc2, Pttg1ip, Gm34921, ENSMUSG00000092593, Pank3,
Arhgap23, Amz2, Cyth1, Gstz1, Sec24c, Kat6b, Arf4, ENSMUSG00000090861, Amacr, Eif4g1, Rpl24, Gm28037, Atp5pf, Mtpap, Crat, Nr6a1, Zfp770, Ppdpf, Dnajc19, Shc1, Decr1, Hsdl2, St3gal3, ENSMUSG00000048406, Chic2,
Orai1, ENSMUSG00000106555, Cycs, 5430402O13Rik, Iffo1, Adcy7, Gm45640, Pdp2, Mlycd, Bkgd, Usp2, Gm16759, ENSMUSG00000103715, Poc1a, Rb1cc1, ENSMUSG00000090031, Cyp27a1, Mir8114, Dcaf6, Cox20, ENSMUSG00000086350, Spata17, Gpatch2, Stk11, Uqcc6,
Ube2g1, Cluh, Myo18a, Ankrd40, Dhx8, Dusp3, Cfap97d1, Acox1, Ten1, Mafg, Ccdc57, Zscan26, Cdc14b, Gm48163, Akap11, Pla2g6, Abcd2, Rarg, Rrn3, Tfrc, Tnk2, Nsun3, F630040K05Rik, Zfp36l2, Hsd17b4,
Pum3, Uck1, Shld1, Trp53inp2, Mbnl1, Cks1b, Dram2, Cept1, Ankrd13c, Coq3, A630072M18Rik, Rsbn1l, Selenoi, Eif2b4, Snx17, Repin1, Gm44965, Isoc2b, Etfb, Etfbl, Tmem143, Syngr4, Hikeshi, Echs1, Cln8,
ENSMUSG00000110498, Kank2, Nrg4, Cox5a, Cyb5r4, Plscr1, Armc8, Wdr82, Azi2, Hspd1, Hspe1, Trip12, Fbxo36, Gigyf2, Ube2f, Nek7, Teddm2, Aldh9a1, ENSMUSG00000095752, Pex19, Helb, Pym1, Limk2, Ggnbp2, ENSMUSG00000085578,
4833417C18Rik, Slc25a39, Gm49326, Klf11, Snx13, Cfl2, ENSMUSG00000113209, Nqo2, Eci2, Rnf44, Macroh2a1, 1810034E14Rik, Mrps30, ENSMUSG00000097411, Pdhb, Dcaf11, ENSMUSG00000053588, Ctsb, ENSMUSG00000114446, Pam16, Pmm2, Tmem186, Hic2, Gm49573, Itgb5,
Paxbp1, 4931406G06Rik, Stub1, Crem, Ehmt1, Hspa5, Phospho2, Cfap210, Kat14, Pet117, Cst3, Uckl1, Pex2, Pik3ca, Chd1l, Abcb8, Rnf4, Rbm47, Guf1, ENSMUSG00000107291, Zfp326, Baz1b, Pyurf, Apobec1, Lockd,
Epn1, Tmem135, Gm44995, Coq7, Zfp868, Pgpep1, Ist1, Mrpl4, D630033O11Rik, 2300009A05Rik, Spg21, Oxsr1, Usp9x, Pola1, Gm18303, Myo1b, Phlpp1, Gm20753, Hint3, Gm47992, Sbno2, Tmcc3, Coq10a, Pus10, Pex13,
Zfp672, Zkscan6, Cisd3, Gaa, Gm7008, Daam1, Gmnn, Gcnt2, Mcur1, Ndufs6, Mrpl36, Oxsm, Cgrrf1, ENSMUSG00000061510, Sucla2, Dgat1, Cela1, Gbe1, B230307C23Rik, ENSMUSG00000097874, Synj2, Sod2, Slc25a46, ENSMUSG00000092124, Gnpda1,
Nedd4l, Tubb6, Atg2a, Exoc6, Stam, Stamos, Caprin1, Tmem87a, Ganc, 6430550D23Rik, Ergic3, Ctsa, Neurl2, Atp5f1e, Lekr1, Gm15417, Bcar3, Elovl6, Gm35986, Zfp292, Coa7, Ppcs, Zmynd12, Slc2a9, Qdpr,
Galnt9, Chchd2, Rabgef1, Rnf6, Zfp775, Immt, Gm44771, ENSMUSG00000108371, 1600020E01Rik, Emc10, Garin5a, Whamm, Sh2b1, Ino80e, Hirip3, Acsl1, Lsm4, Def8, Afg3l1, Birc3, Fdx2, Gm49373, Dipk2a, Nck1, Csrnp1,
Sat1, Pcmtd1, Ncoa2, Tor1aip2, Rxrg, Mtarc1, D730003I15Rik, B230208H11Rik, Psap, Tmem259, Ndufs7, Tcp11l2, Nr2c1, ENSMUSG00000098057, Polr2a, Naglu, Lgals3bp, Ifrd1, Mir1938, E2f3, Zfp874b, Zfp273, Ankrd28, ENSMUSG00000115100, Kpna3,
Tpt1, Gm4285, Tdrd3, Pabpc1, 5031439G07Rik, Tns2, Naa60, Map3k13, Fam162a, Mix23, Cox17, ENSMUSG00000095464, Nfkbiz, Tedc2, Enpp4, Bicral, Ndufa11, Vmac, Spdyaos, Osbpl1a, Egr1, Rnf14, ENSMUSG00000117966, ENSMUSG00000043488, ENSMUSG00000098986,
Eml3, Rom1, Mrpl16, Zfand5, Gm50334, Fam107b, Edf1, Zfp1001, Tti1, Rprd1b, Gm14321, Zfp64, Serp1, Eif2a, ENSMUSG00000106553, Ampd2, Abcd3, Eif4e, Mir1956, Tomm5, Pgm1, Eps15, Tmem53, Armh1, Med8,
Szt2, Macf1, Rsrp1, Zbtb40, Slc25a34, Zfp513, Wsb2, Ndufb2, Gm16272, Zyx, Rmnd5a, Timcc, Zfp444, Ech1, Yif1b, Tmem147, Tmem147os, Hpn, Gas2, Lipt2, Srcap, 1700008J07Rik, Naxd, Cul4a, Pcid2,
Mast3, Ap1g1, Osgin1, Taf1c, Spg7, Abcb10, U2surp, Hyal2, Gm9917, ENSMUSG00000111639, ENSMUSG00000079671, Cnnm3, ENSMUSG00000093843, Ppp1r15b, Gm26616, Cfh, Echdc1, ENSMUSG00000110830, Afg1l, Gm31763, Sumo3, Tle6, Cradd, Dyrk2, Pan2,
Zmiz2, Acyp2, ENSMUSG00000087347, Mir5100, Pipox, Phf12, 1810010H24Rik, Snhg20, ENSMUSG00000088529, Mir6516, Ttc32, Dhrs7, Pomt2, Gdi2, Mylip, Cks2, Plk2, Ndufs4, Mocs2, Ngly1, Emc9, Zfp395, Rcbtb2, Uchl3, Otulin,
Klf10, Gga1, Tbc1d22a, Zbed4, Lpp, Ccdc50, Pigx, Cep19, Gm9968, Rcan1, Map3k4, 4732491K20Rik, Hagh, Fahd1, BC004004, Map4k3, ENSMUSG00000054957, Gm7523, Ino80c, Slc35a4, Apbb3, Pcx, Dpf2, Gm42067, Rasgrp2,
Ganab, Dtx4, Ablim1, Cacul1, Fubp3, Slc25a25, Mrrf, Rbm18, Mtch2, Stard7, ENSMUSG00000103957, Zc3h6, Gm10762, Crls1, Skil, Ccnl1, Gm37305, Flad1, Otud7b, Cisd2, Pdlim5, Ubap1, Tesk1, Gne, Fggy,
Slc35d1, 9630013D21Rik, Prkag2os1, Grpel1, 2210406O10Rik, Atp10d, Sec31a, Acacb, Gtf2i, Ywhag, Bri3, Uspl1, Mm2pr, Mrps33, Zfp787, Gm45841, Gsk3a, Lipe, ENSMUSG00000087371, ENSMUSG00000109049, Tbc1d17, ENSMUSG00000087896, Picalm, 2310010J17Rik, Pold3,
Arl6ip1, Rexo5, Eri2, Fbxl19, Cyp4v3, Cenpu, Cdkn2aip, Gatad2a, Kxd1, Mrpl34, Hook2, Gm15890, Snai3, Chmp1a, Spata33, Rgl3, Prkcsh, Odad3, Tbcel, Mapk6, 4933433G15Rik, Gm28424, Rab9, ENSMUSG00000102766, Tgfbrap1,
Eef1b2, Ndufs1, Hes6, F730311O21Rik, Gm28286, Sec16b, Prdx6, Pigm, Psen2, Rps6kc1, Epb41l2, Slc60a2b, ENSMUSG00000097890, Cd164, Mypn, Chchd10, Mir1931, Slc1a4, Zfp62, Cnot8, Tom1l2, Drc3, Abhd15, Ccl9, Rara,
Mir3968, Atxn7l1, Cdc42bpb, ENSMUSG00000114732, Hivep1, Naa35, Ell2, Atg10, Tent2, Ccser2, Tspan14, Gm49256, Pabpn1, Dock5, Cln5, Rimoc1, Gm2093, Marchf6, ENSMUSG00000098308, ENSMUSG00000093387, Zfp7, Gm49527, Commd5, Eif3d, Mief1,
Pacsin2, Senp1, ENSMUSG00000097150, Atf1, Etv5, 4632428C04Rik, Senp5, Gabpa, Mpc1, Vegfa, Nudt12, Tgif1, 4833418N02Rik, Ttc7, Zfp438, Arhgap12, Ttc39c, Ndufa2, Ik, Nr3c1, Prdx5, Tjp2, Gsto1, Grk5, Gm13632,
Pdk1, Nfe2l2, E030042O20Rik, Exd1, Chp1, Stk35, 3300002I08Rik, Nelfcd, Rbis, Sema4a, Polr3gl, Wdr77, Atp5pb, Gm42890, Ahcyl1, Dph5, A930005H10Rik, Slc35a3, Rwdd3, Gm15540, 1810013D15Rik, Mycbp, Clic4, Spen, Gabrd,
Gsap, Prkag2, Gm26608, Cenpa, Maea, Tmem129, Tacc3, Tbc1d14, N4bp2, ENSMUSG00000106978, Pdgfra, Gm9484, Gpat3, ENSMUSG00000087611, P2rx4, Ubc, Gm10382, Prkrip1, Serpine1, Mrm2, Nudt1, Gm15408, Calu, Polr1a, Ptcd3,
Ccdc174, Gm44712, Nr2c2, Hnrnpf, Gm43863, Wnt5b, Gapdh, Snrpa, Actmap, Map3k10, Dyrk1b, Gpi1, Akt1s1, Mir707, Arpin, 9430038I01Rik, Mtg1, Dlc1, Fam32a, Mmaa, ENSMUSG00000097174, Yju2b, Dhps, Gm6658, Slc38a7,
Got2, Pla2g15, Txnl4b, Dhx38, Zfp1, Zfpm1, Zfp809, Tmem25, Gm48702, 2010007H06Rik, Pou2af3, Fdx1, ENSMUSG00000065037, C920006O11Rik, Gsta4, Klhdc8b, Ccdc71, Stt3b, Nktr, Ogt, Gm28287, Kansl3, Cflar, Casp8, ENSMUSG00000098850,
Fzd5, Idh1, Zfand2b, Dusp28, Tor1aip1, Hsd17b7, 3110045C21Rik, Uap1, Gm37748, Dusp23, Drc8, Smyd2, Gm32250, Fbxo30, ENSMUSG00000097007, Sgk1, Cabcoco1, Atp5f1d, Timm13, Slc25a3, Nedd1, Mars1, Rnf145, Msantd5l, Clk4,
Uqcrq, Pemt, Gm45605, Rilp, Crk, Tlcd1, Usp32, Sp2, Scrn2, Rpl27, Hexim2, Arsg, Narf, Hectd1, ENSMUSG00000097729, Cox16, Eif2b2, Gtf2a1, Ttc7b, Syne3, Gtpbp4, Tubb2a, Tmem14c, Dtnbp1, Ubqln1,
Zfp874a, Gm38307, ENSMUSG00000114125, Acot12, 4833422C13Rik, Arsb, Gm47210, Gm32307, Sfmbt1, Nisch, Naa30, Rcbtb1, Sorbs3, Nudt18, Pcca, Selenop, Gm49077, Azin1, Gm37947, Gpt, Mpst, Atf4, ENSMUSG00000093394, Pfkm, Tfcp2,
Atg101, Slc61a1, Gm20695, Polr2h, A230028O05Rik, Lsg1, 4932412D23Rik, Tomm70a, Wtap, Hcfc1r1, Thoc6, Mlst8, Tbl3, Metrn, Gm50367, Capn15, Fam234a, Gm36199, Gm26885, Gm49999, Aars2, Rmdn2, Galm, Srsf7, Ttc39d,
ENSMUSG00000117573, Mocos, Bin1, Ndst1, Mims1, Tcf4, Ptgr3, 1810055G02Rik, 2010003K11Rik, Arl2, Tnks2, Sema4g, Add3, Gpam, Traf2, Qsox2, Ddx31, Gtf3c4, Zbtb43, Nr4a2, Grb14, Cobll1, A930018P22Rik, Fam110a, Lbp,
Zhx3, Acot8, Zswim3, Gm43672, Larp1b, Sh3d19, Rps3a1, Gm37933, Lmna, Lamtor2, Efna1, Slc39a1, Mrps21, C920021L13Rik, Pde4dip, Mttp, Atosb, Zcchc7, Mtap, Map7d1, Pafah2, Vps13d, Nadk, 5031425E22Rik, Tomm7,
2900005J15Rik, 1700096K18Rik, Agbl5, Smim20, Fam114a1, Mir574, Slain2, ENSMUSG00000052154, Cep135, Mob1b, Cox18, Wdfy3, ENSMUSG00000106492, Arhgap24, Nudt9, Gm43545, Ficd, Ung, Acads, Pxn, Prkab1, Acad12, Kmt5a, Atp6v0a2, Tbl2,
Mospd3, ENSMUSG00000105408, Pdk4, Gm20619, Coxfa4, Tmem106b, Serbp1, Pparg, Raf1, Tmcc1, C1rl, 4732471J01Rik, Ccdc97, Akt2, Dhdh, Kdelr1, Lysmd4, 1700112J16Rik, Fam169b, Pde8a, Myo7a, Mical2, Gde1, Uqcrc2, Gm45112,
Eef2k, Tacc2, Fam53b, Gatd1, Thsd1, Zfp703, Clcn3, ENSMUSG00000045746, Ndufb7, Nlrc5, Acp5, Prdm10, 4930517E14Rik, Arhgef12, Cenatac, Snupn, Parp3, Rrp9, Ifrd2, Gm16343, Tsc22d3, Tceanc, Trak2, Abcb6, Gm28086,
Insig2, 4930523C07Rik, ENSMUSG00000104111, Adcy10, Atf6, ENSMUSG00000104351, Acbd3, Arg1, ENSMUSG00000112758, Smpd2, Ppil6, Atg5, Ranbp2, Ddit4, Plpp2, Dazap1, Ric8b, Glipr1, Naca, Suox, ENSMUSG00000085772, Mgat1, Sec24a, Vdac1, Dhrs7b,
Rnft1, Acsf2, Tha1, Dnajb9, Mir5627, ENSMUSG00000096349, Rbm25, Entpd5, Zc3h14, Dglucy, Wars1, Wdr25, Atp5mj, A530016L24Rik, Tmem179, Cdk13, Smim13, Gm37872, 4833439L19Rik, Rab24, Isca1, ENSMUSG00000089875, Ercc6l2, ENSMUSG00000114554, Lysmd3,
Hexb, Rpl15, Nkiras1, Ndst2, Ppif, Slmap, Fam25a, Ddhd1, Mir5131, Dhrs4, Lifr, ENSMUSG00000100880, 9030619P08Rik, Slc33a2, Pick1, Gm49486, Tef, Selenoo, Dennd6b, Larp4, ENSMUSG00000100084, Fignl2, Snx29, Bfar, Pphln1-ps1,
St6gal1, Bdh1, Mylk, Abhd10, Plcxd2, Ifnar2, Gm49625, Mx2, Tfb1m, 1700102H20Rik, Pdcd2, Gm5165, Ndufb10, Ergic1, Tbc1d5, Dpp9, Safb, C3, Yipf4, Npc1, Wdr36, Hspa9, Rbm27, Gm4013, 4930503L19Rik,
Stard6, Trmt112, Ubxn1, Rab3il1, Kif20b, Dhtkd1, Echdc3, Il15ra, Dync2i2, Tbc1d13, Ppig, Atp5mc3, Hipk3, Pxmp4, ENSMUSG00000109877, Phf20, Sgk2, Pkig, Slc9a8, Rnf114, Mrps28, Ndufb5, Mrpl47, Nhlrc3, Proser1,
Tmem131l, Ubqln4, S100a16, Pla2g12a, Gbp3, Asph, Ndufaf4, Slc25a51, Abca1, Ttc39b, E130102H24Rik, Ptch2, Mrps15, Wdtc1, Paqr7, Pink1, ENSMUSG00000098364, Ubr4, Camta1, Zbtb48, Lmbr1, ENSMUSG00000097561, Ift172, Rgs12, Adgra3,
Gm42460, Dcun1d4, Gm7467, Thap6, Naaa, Mrpl1, Tmed5, Idua, Pole, Pxmp2, Taok3, Vps29, Rad9b, ENSMUSG00000085433, Tmed2, Ddx55, Gnb2, Ap4m1, Mcm7, Met, Chchd3, Tmem140, Zfp467, Rarres2, Fam13a,
Gprin3, Pcbp1, Gm15612, Foxp1, Irak2, M6pr, Lpcat3, Nop2, Clec2d, Isoc2a, Apoc1, Irgq, Gm53033, Fxyd1, 1600014C10Rik, 2610021A01Rik, Zfp719, Fes, Mesd, Gm49493, Rab30, Ndufc2, Stim1, Zfp629, 2310057M21Rik,
Gm45416, Ing1, Ankrd10, Mir7238, Pcm1, Homer3, ENSMUSG00000080058, Use1, Mvb12a, Scoc, Nup93, Katnb1, Hp, Aprt, Ankrd11, 2810013P06Rik, Spata2l, Pard3, Itgb1, Zbtb44, ENSMUSG00000111673, Esam, Mir100hg, Slc37a4, Idh3a,
Clk3, Lctl, Mindy2, Me1, A330041J22Rik, Tfdp2, Nmnat3, Acy1, Prkar2a, Nbeal2, Sdhaf4, ENSMUSG00000102495, Hs6st1, Wdfy1, ENSMUSG00000104497, D2hgdh, Ndufs2, Ahctf1, Coq8a, 1700047M11Rik, Gm37542, A330023F24Rik, Ginm1, Calhm6, Gm16364,
Mfsd4b3-ps, ENSMUSG00000065870, Snord3a, Lims1, Aifm2, 4930543I11Rik, ENSMUSG00000082234, Trappc10, Smim44, Nfic, ENSMUSG00000111923, Cnot2, Gm31593, Rab3ip, ENSMUSG00000112627, Gns, Ascc2, Ap1b1, Kremen1, Ogdh, Tbrg4, Ehbp1, Gm12052, Mir7671, Slc47a1,
Ulk2, Serpinf1, Tmem98, Rffl, Map3k14, ENSMUSG00000078635, Tmc6, Slc25a10, ENSMUSG00000053613, Aspscr1, Gm11773, Sf3b6, Ldah, Nampt, D830013O20Rik, Fntb, Susd6, Gm47941, Acot2, Slc25a47, Akt1, H1f4, Atxn1, 5033430I15Rik, Fam120a,
Gm17039, Gm28044, Zfp953, Ankra2, Utp15, Pde4d, Nudt13, Adk, Hesx1, Btd, Gm49024, Ajuba, Rabggta, Fdft1, Wbp4, Elf1, Ubac2, ENSMUSG00000102112, Rpl30, ENSMUSG00000115685, Zhx1, Gm29394, Asap1, Chrac1, Cyc1,
Zftraf1, Rpl3, ENSMUSG00000105167, Xpnpep3, St13, Ttc38, ENSMUSG00000089680, Lmbr1l, Dnajc22, Cpped1, Crkl, Gm26569, ENSMUSG00000087605, Pcyt1a, ENSMUSG00000097576, Naa50, Spice1, Senp7, Morc3, ENSMUSG00000116927, Igfals, Hdgfl2, Ypel5, Dhx57, Sos1,
Mettl4, 2700099C18Rik, Ammecr1l, Tcerg1, Srfbp1, Gramd2b, Lmnb1, Rps14, Seh1l, Gm26910, Cfl1, Gm50198, Gpr137, Bad, 2410080I02Rik, Smc5, ENSMUSG00000118168, Pank1, Got1, Lzts2, As3mt, Pfkfb3, Hacd1, Commd3, C8g,
Fbxw5, Vav2, Phyhd1, Acvr1, Upp2, Ttn, Nr1h3, Dph6, Gm13972, Zfp106, Sqor, Mavs, 2310005A03Rik, Dhx35, Zfp335, Zfp335os, Ctsz, Prelid3b, Cables2, Tpd52l2, Ca3, ENSMUSG00000048106, Glt28d2, Gm37240, ENSMUSG00000106508,
Hcn3, Gstm4, Cnn3, C9orf72, ENSMUSG00000084828, Tmem268, Klhl9, Gm26566, Gm12602, Pde4b, Gpx7, Nsun4, Zfp691, Nfyc, Tmem222, Arid1a, Dhrs3, Dnajc11, Abcb1a, D5Ertd579e, Wfs1, Apbb2, Rasl11b, Ccdc18, Drc10,
Tpcn1, Acad10, Brap, Ogfod2, Tmem248, Epo, Gpr146, Gm43598, N4bp2l2, Gm42642, Cped1, Mkln1os, Agk, Gadd45a, E230016M11Rik, Rnf103, Chmp3, ENSMUSG00000107406, ENSMUSG00000107440, Spr, Abtb1, Gm45217, Thumpd3, Gm43868, Washc2,
9530062K07Rik, Erc1, Phb2, Emg1, Fkbp4, Gabarapl1, ENSMUSG00000097675, Mgst1, Zfp128, Blvrb, Zfp260, Garre1, Zfp788, Ctu1, Misfa, Gm44899, Prcp, Rps3, Gm45548, Inppl1, Ccp110, Gm21974, Vkorc1, Rnh1, Rassf7,
Arhgef18, Lsm1, Bag4, Snord13, Rbpms, Wwc2, Pde4c, Ap1m1, ENSMUSG00000110429, ENSMUSG00000097194, Psme3ip1, Rspry1, Slc7a6os, Prmt7, Smpd3, Cog4, Rfwd3, Tomm20, S1pr2, Atg4d, Mpzl2, Rnf111, Rnf7, Amotl2, Glyctk,
Abhd14b, Abhd14a, Cish, Gm17040, Arih2, Ss18l2, Otud5, Pin4, Lmbrd1, Vwa3b, Unc50, Coa5, AI597479, Satb2, Aox1, Bard1, Acsl3, Gin1, Clasp1, Ccnt2, 2900009J06Rik, Gm1627, ENSMUSG00000096712, ENSMUSG00000097113, Tpr,
Odr4, Cep350, ENSMUSG00000102833, Slc19a2, Atp1b1, Adss2, ENSMUSG00000102234, 1700056E22Rik, Dusp10, Gm38037, Rab32, Vnn3, Eif4ebp2, Ddt, Adamtsl5, Dapk3, Hsp90b1, ENSMUSG00000092686, Gm18391, Ppp1r12a, Cdk4, Apon, Mtfp1, Gm11992, Sun3,
Fignl1, Tmem17, Canx, Rad50, Slc22a4, Adprm, Sco1, Rtn4rl1, Rpa1, Smyd4, Traf4, Rasl10b, Mbtd1, Gm11520, Nags, ENSMUSG00000087339, Ddx5, Cep95, ENSMUSG00000099630, Cpsf4l, Septin9, ENSMUSG00000085548, ENSMUSG00000086929, Pcyt2, Csnk1d,
Adam17, Gm49586, Hbp1, Gm47375, Strn3, Egln3, Mia2, Klhl28, Togaram1, Nin, Churc1, Aldh6a1, Lin52, Calm1, Ankrd9, Adss1, Esyt2, Gm48079, Gm46411, Ctsl, Uqcrb, Ramacl, Zfp712, ENSMUSG00000114516, Slc12a7,
Erap1, Ssbp2, Tmem171, Rpp14, Hacl1, Gm49387, Ncoa4, Rnase4, Ang, Ndrg2, Supt16, ENSMUSG00000097533, Pspc1, Gata4, Ppp2r2a, Gm49417, Tsc22d1, Nadk2, Prlr, Gm49091, Cox6c, Ebag9, Naprt, Exosc4, Vps28,
8430426J06Rik, Plxnb2, Tmbim6, Mrtfb, Thpo, Fetub, Slc49a4, Hgd, Adprh, Nectin3, Pcnp, Il10rb, Chd1, Abca17, Noxo1, Gfer, Mcrip2, Rab11fip3, H2-T13, Slc22a7, Ubr2, Plin5, Morn2, Lrpprc, Gm6225,
Fzd8, Gm49970, Fgf1, Prelid2, ENSMUSG00000086607, Txnl1, Epg5, Slc66a2, Lrp5, ENSMUSG00000117739, ENSMUSG00000118330, Ddb1, Tkfc, Lpxn, Ostf1, Nmrk1, 1110059E24Rik, Cpeb3, Lcor, Avpi1, Pyroxd2, Chuk, Hif1an, Pprc1, Sh3pxd2a,
Shoc2, Bbip1, ENSMUSG00000118099, Gfra1, Cdnf, Msantd7, Hspa14, Pter, ENSMUSG00000086340, Setx, Dab2ip, Pkp4, ENSMUSG00000109667, Cers6, Nostrin, Clp1, ENSMUSG00000099470, Idh3b, Cdk5rap1, Eif6, Gm16098, Epb41l1, Ctnnbl1, Zmynd8, ENSMUSG00000087382,
Zbp1, Gmeb2, Zgpat, Arfrp1, Il7, Ttc14, Jade1, Rnf13, ENSMUSG00000074513, S100a13, Rnf115, Polr3c, ENSMUSG00000088016, Rhoc, ENSMUSG00000104960, Kyat3, Gtf2b, Bpnt2, Plekhf2, Cpne3, Ttpa, Dnaja1, Mir207, Ube2r2, Galt,
Tmem245, Faah, 2610528J11Rik, ENSMUSG00000077323, Gm28872, Nr0b2, Zdhhc18, Tmco4, Gm13021, Park7, Pex10, Ube3c, Ppp1cb, Spon2, Snora26, Dancr, Gm43416, Rchy1, Shroom3, ENSMUSG00000098711, Hsd17b11, Pigg, Gm43081, Tmem175, Gak,
Gm35315, Aldh2, Gm42879, Ccdc62, Mphosph9, Mtrfr, Gm6598, Abhd11, Fis1, Dnaaf5, Zfand2a, Fbxl18, Zfp12, Mios, Slc35b4, Luc7l2, Gm24355, Hibadh, Gm44127, Gm10069, Tsen34, Mboat7, Kmt5c, Calm3, Apoc2,
Tomm40, Zfp568, Zfp146, Gm5113, E130208F15Rik, ENSMUSG00000108783, Rpl13a, Nucb1, 1810008I18Rik, Gm44686, ENSMUSG00000097016, Snord15a, Rnf121, Insc, Acsm5, Ndufab1, Nsmce4a, Glrx3, Pgghg, Fadd, F7, F10, Tti2, Nek1, Slc25a42,
Mir7240, Lsm6, Otud4, Nfix, Rad23a, Trir, Gm15889, Zfhx3, Sf3b3, Zc3h18, Gm45746, Zfp1006, Srpra, Foxred1, Edc3, ENSMUSG00000111147, Cgnl1, Atosa, ENSMUSG00000111666, Trf, Nudt16, Tex264, 1700102P08Rik, Cdc25a, Nradd,
Acaa1a, 5830454E08Rik, Gm47122, Wdr45, Gm45208, Aifm1, Abcb7, Adhfe1, Terf1, Ankrd39, Cavin2, Gm17767, Stradb, Fastkd2, Mdh1b, Acadl, Gpr55, Gm28536, Stk25, Ing5, Ppip5k2, Rnf152, Zranb3, Tmem183a, Gm9530,
Gm32569, ENSMUSG00000053925, Nr1i3, Pfdn2, Nit1, Gm37106, Rps12, Rev3l, Sesn1, Smpdl3a, Pbld2, Gm35721, Gatd3a, ENSMUSG00000112641, Pdxk, Csnk1g2, Gadd45b, 5730420D15Rik, Rab21, ENSMUSG00000112301, Nup107, Slc16a7, Ddx56, Wdpcp, Mdh1,
ENSMUSG00000088010, Nudcd2, Hmmr, Lsm11, Hnrnpab, 2810021J22Rik, Pld6, Usp22, Kdm6bos, Taf15, Rsad1, Kat7, Atp5mc1, Psmb3, Grb7, Acly, Nbr1, Fads6, Unk, Jmjd6, Mettl23, Mrpl12, Foxk2, Trappc12, Cdkl1,
ENSMUSG00000020992, Med6, Fos, Foxn3, 5033406O09Rik, Zfp386, Acot13, Tdp2, 4930447K03Rik, Zfp457, Hmgcr, Gm15324, Ankrd55, Itga1, Gm49395, Hmgcs1, Vdac2, Gm23946, Gm49032, Ghitm, Zfp219, Slc7a7, Btf3-ps18, Dleu2, Ephx2,
Chrna2, Mir6539, Slc39a14, 1700108F19Rik, Vwa8, ENSMUSG00000115821, Tars1, Plec, Ankrd54, Josd1, Poldip3, Rnu12, Pnpla3, Mir6392, Mirlet7c-2, Sbf1, Lima1, Gm49494, Calcoco1, Hnrnpa1, Zfp263, ENSMUSG00000005983, Ift38, ENSMUSG00000103481, Vasn,
Mgrn1, Gspt1, Mir1945, Fgd4, Pla1a, Trmt10c, A930006K02Rik, Gm49626, Cryzl1, Abca3, E4f1, 1700022N22Rik, Bnip1, Ndufv3, ENSMUSG00000097305, Wiz, Ttbk1, Vapa, Rab12, Zbtb14, Birc6, Haao, Gm19696, Mcfd2, Colec12,
Impact, Dsc2, ENSMUSG00000097413, Etf1, Gm23205, Dmxl1, Synpo, Arhgef37, Rbm4b, Sipa1, Slc25a45, Fau, Atl3, Smarca2, Gm50101, Sgms1, ENSMUSG00000114796, Frat1, Pi4k2a, Cpn1, Oga, Nfkb2, Slk, Prdx3, Mindy3,
Pdss1, ENSMUSG00000069136, Il1rn, Ntmt1, Gpr107, D330023K18Rik, Swi5, Mapkap1, Ldlrad3, Cat, Gchfr, Zfp661, Mertk, Tmem87b, ENSMUSG00000103532, Naa20, Ralgapa2, Srxn1, Acss2, Spag4, ENSMUSG00000086453, Ube2c, Pcif1, Pck1, Adrm1,
Gm16685, Gm20402, Exosc8, Ssr3, ENSMUSG00000103620, Vps72, Pdzk1, Hmgcs2, Dennd2d, A630076J17Rik, F3, Gm43823, Sec24d, Snora24, Camk2d, Adh5, 1700055D18Rik, D630039A03Rik, Dmac1, Zfyve9, Cmpk1, Lrrc41, Uqcrh, Pabpc4, Snip1,
Xkr8, Hnrnpr, Acap3, Pusl1, Cd36, Hadha, Hadhb, Khk, Slc5a6, Atraid, Gm43020, ENSMUSG00000097668, Fryl, Cxcl10, Scarb2, Fam47e, Slc26a1, Chek2, Hscb, 2900026A02Rik, Tmem120b, Kctd7, Cops6, Gm15739, Sdhaf3,
Gm26774, Samtor, Mdfic, Gcc1, Plekha8, Retsat, Elmod3, Gm44202, Dusp11, 4930553P18Rik, Klf15, ENSMUSG00000045095, Slc6a12, Gm5112, ENSMUSG00000055818, 2310001H17Rik, Gpr19, 2810454H06Rik, Plbd1, Gys2, Leng9, Itpkc, Gmfg, ENSMUSG00000076036, Rpl18,
Mtmr10, Asb7, Lins1, Polg, ENSMUSG00000108599, Zfp710, Gm22177, ENSMUSG00000099137, Tmem41b, Zbed5-ps, Maz, Gm45204, Gm45299, Pnpla6, Gm45592, Ppp1r3b, Vegfc, Nat2, Zfp930, Arrdc2, Colgalt1, Smim7, Anapc10, Prkaca, Gadd45gip1,
Ces1e, Ciapin1, Coq9, Sntb2, Egln1, Gm31718, Robo3, Sik3, Nnmt, Ttc12, Dixdc1, Dmxl2, Imp3, Cyp1a1, Mtfmt, Rps27l, Irak1bp1, Ctsh, Stag1, Msl2, Dnajc13, Alas1, Gm33564, Ip6k2, Xylb,
5730405O15Rik, Thoc2, Yipf6, Gm37329, Gm39590, Gm28095, Smap1, Poglut2, Bivm, Bzw1, Gm20257, Mpp4, Nbeal1, Xrcc5, Tns1, Chpf, Tmem198, Ugt1a6b, Sned1, Hdlbp, Acmsd, Dstyk, Gm37799, 2810414N06Rik, Edem3,
Gm29529, Rgs16, Cryzl2, Rabgap1l, Pou2f1, Gm26665, Alyref2, ENSMUSG00000094668, Fh1, Nek2, Ccdc28a, ENSMUSG00000096977, Gm23130, Traf3ip2, Cep57l1, Mtres1, Dnajb12, Gm48086, Pbld1, Reep3, Upb1, Gucd1, Gstt3, Gm20441, Med16,
ENSMUSG00000095023, Apba3, Cactin, Txnrd1, Igf1, 2310039L15Rik, Cand1, ENSMUSG00000112539, Rdh1, Rdh16f1, Rdh16, Atp5f1b, ENSMUSG00000111947, Apof, Dnajc14, Tmt1b, Nipsnap1, Xbp1, Ccdc117, Ccdc201, Stk10, Rnf130, Irf1, Mfap3, Fam114a2,
Arf1, Shmt1, Stx8, Per1, Cct6b, Zfp830, Mrm1, Pctp, Tob1, Pnpo, Nr1d1, Nmt1, Tlk2, Gm11714, H3f3b, Tspan10, Notum, Tbcd, ENSMUSG00000112694, Slc25a21, Gm22973, 4930404H11Rik, Smoc1, Abcd4, Jdp2,
Gm47863, Ccnk, Setd3, Gm47980, Mir203, ENSMUSG00000113259, Gm11343, ENSMUSG00000114800, Gm47352, Sirt5, Nol7, Gm47585, Fancc, Tert, Pdcd6, Bhmt, ENSMUSG00000114425, Kdg4, Pelo, Acox2, Itih4, Itih3, Gm16573, Zmym2, Fgf9,
Ebpl, Wdfy2, Mir8098, Rhobtb2, Itm2b, Pibf1, Dis3, Ghr, Rai14, 4930556M19Rik, Zfr, Gm24833, ENSMUSG00000102028, ENSMUSG00000115946, Slc39a4, C030006K11Rik, Ddx17, Adsl, Rangap1, Xrcc6, Desi1, ENSMUSG00000118516, Gm49539, Sco2, Cpt1b,
Kif21a, Gm16537, Eif4b, Atp5mc2, Hmox2, Carhsp1, Litaf, Kng1, Rfc4, ENSMUSG00000116733, C730014E05Rik, Gm31583, Opa1, Acap2, 1700007L15Rik, Heg1, Nr1i2, Nit2, Cldnd1, ENSMUSG00000102344, Cfap298, ENSMUSG00000116607, Zdhhc14, Lnpep, Zfp983,
ENSMUSG00000117070, Srrm2, Snord60, Spsb3, Nubp2, Wfikkn1, Phf1, Pim1, Gm15318, Zfp101, Ppp4r1, Xdh, Ppm1b, Mapre2, Zfp35, Proc, Cdc25c, ENSMUSG00000097755, Slc23a1, Lman1, Mppe1, Afg3l2, Ccdc68, Mrpl21, Ighmbp2,
Ppp6r3, Chka, Ctsf, Mrpl11, Vps51, Uqcc3, Cdc37l1, Uhrf2, Arl3, Sfxn2, Dclre1a, Nhlrc2, Itih2, Gm24670, Nelfb, Fcna, Zbtb34, Gpd2, Cd302, Tank, Abcb11, Gpr155, Agps, Pex16, Api5,
Them7, Bmf, Dnajc17, Zfyve19, Ino80, Zc3h8, Ahcy, Hnf4aos, Snai1, Ube2v1, Rtf2, LOC118568483, Pld1, Intu, Alg5, Wwtr1, Zbtb7b, Ube2q1, S100a1, Ca14, Magi3, Gm12500, Amy1, Alg14, A530020G20Rik,
Gm25501, Etnppl, Rpf1, Adgrl2, ENSMUSG00000086103, Hdhd3, Mast2, Prdx1, Eva1b, ENSMUSG00000066178, Ece1, Mul1, Klhdc7a, Mir2139, Tmem82, Dnajc16, Acot7, Icmt, A430005L14Rik, Ube2j2, Cldn12, ENSMUSG00000114430, Napepld, Gm42509, Nup42,
Tmub1, ENSMUSG00000105858, Gm43611, Gm43851, Fam193a, Gm7854, Gm43184, Clock, Aasdh, Ppat, Paics, Nup54, Gm42604, Bmp2k, Aff1, Gbp10, Dgkq, Fgfrl1, ENSMUSG00000086849, Gm10390, Tmem116, Erp29, AI480526, Tmem120a, Ssc4d,
ENSMUSG00000090873, Foxk1, Hmgb1, Casd1, Aass, Ndufa5, Asb15, 2210408F21Rik, Akr1b7, Creb3l2, 2010310C07Rik, Epha1, Zfp398, Mrpl35, ENSMUSG00000072999, Nat8b-ps, Snrnp27, Gm43999, Tpra1, Chst13, Uroc1, ENSMUSG00000108574, Ogg1, Gm15492, Jagn1,
Gm4651, Slc6a13, Tpi1, Ing4, Gm44597, Gm47861, Etv6, Gm30784, Rps9, Zfp784, Zfp551, Napa, Tmem160, Gm44698, Gemin7, Lncob1, Zfp112, Dmac2, Prx, Zfp141, Klf13, Pcsk6, P2ry2, Gm20476, Rrp8,
Parva, ENSMUSG00000053358, Il4ra, ENSMUSG00000082922, Bola2, Slx1b, Mylpf, Oat, Fuom, Or13s1-ps1, Vdac3, Adgra2, ENSMUSG00000109773, Gm45469, Trmt9b, Mtus1, Tlr3, Gm45542, Tm6sf2, Nr2f6, Calr3, Misp3, Cnot1, 4930513N10Rik, Tradd,
Fbxl8, Atp6v0d1, ENSMUSG00000104168, Lcat, Znrf1, Hsd17b2, Mthfsd, Fbxo31, Ca5a, Kbtbd3, Aasdhppt, Raver1, ENSMUSG00000086016, ENSMUSG00000111497, Gm25346, Slc37a2, Gm48081, BC049987, Apoa5, Gm5617, Rbm7, Zw10, ENSMUSG00000105991, Bco2, Il18,
Parp16, Aph1b, Bnip2, Lipc, ENSMUSG00000098294, 9330159M07Rik, Gm26611, Cdv3, Gnai2, Amt, Ccdc51, Tma7, Gpd1l, Gask1a, Cdcp1, Uxt, A230072C01Rik, Slc25a5, Idh3g, Phka1, Pgk1, Txlng, Vcpip1, Rpl7, Mrps9,
Wdr75, Nabp1, Gls, Hibch, Tmbim1, Dnpep, Pm20d1, Elk4, Btg2, ENSMUSG00000101955, ENSMUSG00000099337, Nr5a2, Prg4, A830008E24Rik, Fmo2, Tada1, Apoa2, Degs1, Gm2061, Atf3, Rcor3, Gm16897, Akap12, 4930405J17Rik, Aldh8a1,
Rwdd1, Traf3ip2os1, Gcc2, Pcbd1, Lrrc20, ENSMUSG00000112793, Ipmk, Rrp1, Elane, Gamt, Apc2, Pcsk4, Reep6, 1810014B01Rik, ENSMUSG00000054027, Nr1h4, Hal, Gm24433, Osbpl8, Irak3, Rxylt1, Gm36041, Rdh7, Myl6b, Erbb3,
Rnf185, 8430429K09Rik, Gck, Gm11967, Tns3, Egfr, Sertad2, Sptbn1, Mat2b, Ublcp1, Maml1, Zfp354a, Phykpl, Lyrm7, Hint1, Slc36a1, Rnf187, Cfap52, Mpdu1, Plscr3, Pafah1b1, Srr, Fam222b, Slc46a1, Wsb1,
Phb1, Nfe2l1, Mllt6, Jup, Retreg3, Tubg1, Gm11618, G6pc1, Gm52986, Brca1, ENSMUSG00000065251, Atxn7l3, Hexim1, Nat9, Slc38a12, Fdxr, Mif4gd, Caskin2, Ubald2, Faap100, 5033421B08Rik, Gm48558, Gm36495, Dock4, Immp2l,
Arhgap5, Pygl, Trmt5, Slc38a6, Zfyve1, Acyp1, Sel1l, Mir1936, Gskip, Ppp2r5c, Gm19605, Gm48632, Tnfaip2, Mir3073a, Mir3073b, Akr1c14, ENSMUSG00000104608, Dusp22, ENSMUSG00000114247, Jarid2, Phf2, ENSMUSG00000086889, Gm32834, Caml, ENSMUSG00000113257,
Gm47603, Gm48133, Gm15322, Atxn7, Comtd1, A430057M04Rik, Selenok, Dcp1a, Mbl1, Gm49342, Pnp, Gm49086, Acin1, Ppp1r3e, Cab39l, Setdb2, Dnajc15, Ropn1l, Gm49208, Ubr5, Ly6g2, Sack1h, Iqank1, Myh9, Tmprss6

Transcription factor: Rxra (retinoid X receptor alpha)
